# GLIS2 (GLIS family zinc finger 2)

Organism: Homo sapiens
Source: ChEA3 tissue library, prostate
Content: genes co-expressed with the factor in samples of this tissue

Co-expressed genes (300):
SIX5, RARA, BCL9L, CIC, SETD1A, TRIM8, CASKIN2, MTSS2, ZNF219, BAHD1, CLCN7, ATXN2L, LZTS2, FBRS, ZSWIM9, TEPSIN, LRP10, RUSC2, ERF, SORBS3, PNPLA2, CCDC97, FZR1, REXO1, CAMTA2,
ARHGEF17, PML, INAFM1, WDR81, CSPG4, TAF1C, TLN1, PITPNM2, NLGN2, ANKRD9, MRC2, VAC14, ZNF865, ZNF629, FOXP4, EML3, RIPOR1, SLX1A, DAB2IP, FBXL19, APBA3, TECPR2, RAPGEF1, CTIF, SH2B1,
SIPA1, BAG3, MED15, VPS9D1, UBALD1, SLX1B, MINK1, INPP5E, E2F4, APBB1, LTBP2, ABL1, RP11-958N24.1, MRTFA, MAPK7, CDC42EP4, DNM1, MAP1S, HGS, SLC12A4, TRIOBP, CTNS, HMCN2, FLYWCH1, MAN2A2,
DMPK, ZNF579, PKD1, RNF166, PRR14, MED25, ST6GALNAC6, TLE5, VSIR, TCIRG1, ZMIZ2, AHDC1, PACS2, TBC1D10B, GAS6, TMEM184B, ARHGAP23, PPP1R9B, CDC42EP1, MAPKBP1, BET1L, CSPG4P11, BEGAIN, PLD2, CIZ1,
NAB2, FXYD2, TFE3, FHIP2B, ZNF385A, NCOR2, LAMA5, RYR1, ZNF205, AMOTL2, CAPN15, LMF2, RIN3, MBD6, KLF13, ZNF574, CYB5R3, ARHGEF1, PLCD3, B3GNT9, SPNS1, RAB11B, PIP5K1C, EHD2, CMIP,
RPTOR, ACTN4, EPB41L1, TRIP10, PPP1R13L, ZBTB4, DLGAP4, ARHGEF40, NFKB2, PKD1P6, GPS2, NDOR1, EDC4, ZFP36L1, TPCN1, TP53I13, TBC1D2B, HDAC5, SUN2, CRTC3, CAVIN1, COL18A1, STRN4, SLC39A13, HCFC1R1,
DMWD, BCAR1, PRKD2, TMEM259, HPS1, DEF8, DAPK3, MRGPRF, SSH3, SCAF1, DBNDD2, ATN1, CRAMP1, NTN1, CDKN2A, PLXNB2, PCIF1, CLASRP, FBXO31, RELA, MFGE8, SETD1B, ZNF710, INF2, CEP170B,
P3H3, IER2, DENND2B, YPEL3, CDAN1, RTEL1-TNFRSF6B, GRAMD1A, CGB7, NUCB1, CORO6, FLNC, FAIM2, SNX33, OGFR, CTB-60B18.22, IQSEC3, PPP1R12C, MMP25, GOLGA8H, STX4, MAP2K7, HOXA3, CEBPB, LZTR1, TNFAIP2,
SBF1, SYDE1, SORCS2, TAPBP, GDPD3, TNFRSF1A, ARMC5, NGFR, FXYD6, PRR12, SYNPO, SLC45A4, EFS, SH3GL1, ZDHHC8, TBC1D22A, PCDHGC3, NOP53, CARHSP1, ULK1, TMEM256-PLSCR3, PKD1P1, CTSD, TEAD3, LTBP4,
PRMT2IP, CTDSP2, SRF, TAPBPL, ARHGEF25, SMO, HDAC7, AXIN1, MUS81, PIAS4, ARHGAP1, PDLIM7, SLC2A4RG, MVP, MTA1, RAVER1, RFX1, DTX2, LIAT1, XRCC1, SIRPA, FBRSL1, LDB1, RP11-566K19.5, SKOR1,
ATG2A, NOTCH3, KLC2, PIGQ, MAPKAPK2, DHX34, MOB2, ADCY3, RAB11FIP5, SP2, MIER2, PDPR, TNRC18, MN1, GPR68, KMT2B, ZBTB7A, FBLN1, GSK3A, IL15RA, TJAP1, SERPINH1, XYLT1, NCKAP5L, MAP3K3,
CTDNEP1, ZBTB47, PROSER2, ZNF316, LATS2, LRP5, CFAP410, SBNO2, TCAP, MYL9, MICALL1, NFKBIB, TGFB1I1, BCR, C1RL, ZNF341, LMOD1, PLEKHM1, KSR1, RAB40C, RIOX1, ITGA7, PLEKHO2, TRAF7, TRIM47
